Phenotype: thick mitral valve cusps
Species: Mus musculus
Database: Mouse Genome Informatics, Mammalian Phenotype annotations of single-gene genotypes
Description: an increase in the ratio of the mitral valve cusp wall thickness to the atrioventricular septum thickness
Identifier: MP:0010617
Synonyms: thick bicuspid valve cusps; thick bicuspid valve leaflets; thick left atrioventricular valve cusps; thick left atrioventricular valve leaflets; thick left AV valve cusps; thick left AV valve leaflets
Parent terms: is a abnormal mitral valve cusp morphology; is a thick mitral valve; is a thick heart valve cusps

Genes whose perturbation gives this phenotype (9):
- Ntf3 (neurotrophin 3): Ntf3<tm1Par>/Ntf3<tm1Par> PMID:8841198
- Hey2 (hairy/enhancer-of-split related with YRPW motif 2): Hey2<tm1Mtc>/Hey2<tm1Mtc> PMID:16242143
- Foxm1 (forkhead box M1): Foxm1<tm1.1Rhc>/Foxm1<tm1.1Rhc> PMID:17366632
- Dchs1 (dachsous cadherin related 1): Dchs1<tm1.2Irv>/Dchs1<+> PMID:26258302
- Dock1 (dedicator of cytokinesis 1): Dock1<tm1Jfco>/Dock1<tm1Jfco> PMID:20829512; Dock1<tm1.1Ysfk>/Dock1<tm1.1Ysfk> PMID:20829512
- Cxcr4 (C-X-C motif chemokine receptor 4): Cxcr4<tm1Tng>/Cxcr4<tm1Tng> PMID:20829512
- Efnb2 (ephrin B2): Efnb2<tm1Henk>/Efnb2<tm1Henk> PMID:15223333
- Efna1 (ephrin A1): Efna1<tm1Jinc>/Efna1<tm1Jinc> PMID:20960543
- Cybb (cytochrome b-245, beta polypeptide): Cybb<tm1Din>/? PMID:32655758
